# ZNF835 (zinc finger protein 835)

Organism: Homo sapiens
Source: ChEA3 tissue library, muscle
Content: genes co-expressed with the factor in samples of this tissue

Co-expressed genes (300):
MTO1 TMEM192 ZNF527 ZC3H12D HINFP PXMP4 GRM6 MED9 L2HGDH CYB5R5 SLC35E3 CTD-2206N4.4 ZNF793 WBP2NL FBXO48 KIF6 INO80C RPS6KA5 HCAR1 CATSPERG ANKUB1 RASEF C15orf40 FAM221A GADL1
MCF2L2 TTC7B RNF125 TMEM182 PDE6A TOGARAM2 RP11-307A17.2 RP11-455G16.1 PPP5D1P HLA-DQA1 RP11-44F14.1 ZNF26 CCDC125 OR7D2 ATP9B FAM228B AKR1B15 RP11-111M22.2 RP11-169L17.3 CHST12 KIR3DX1 CA5A SLFN12L PARP15 CCDC30
FRK SLC27A5 CTD-2554C21.2 CYP3A5 MRPS5 FAM47E NIBAN3 NOPCHAP1 IKZF3 SSTR2 ZNF471 SLC22A25 TCF23 SLC14A2 TCEANC2 SV2B GPLD1 HYKK TMEM236 ORC4 EFCAB3 RPAP2 RP11-74M13.4 C2orf81 FAM241A
C12orf60 KLRD1 FGF13 GSTO2 TRIM73 ADAMTSL3 PGM5P2 STK33 ZSCAN30 KPNA5 WDPCP ZNF383 ZBTB8B ZNF445 OLA1P3 FSIP2 ZNF506 METTL21A KYNU PLEKHD1 ZNF519 WHAMMP2 CAPS2 AC008072.1 TPH2
RDH16 MOBP ZNF493 BORCS8 GLB1L3 TMEM212 C4BPB LRRC57 C4orf36 UNC80 AL023806.1 NANOGP1 FUT1 PLA2G4D NCMAP GOLGA8R SPN ZNF670-ZNF695 KIAA1328 AC073065.3 ZNF843 ACSM2B RP11-386I23.1 NPFFR1 IYD
SLC26A8 STARD8 RP11-10O17.1 CYB5R4 KLHL6 ZNF713 ASPA MIPOL1 RP1-76C18.1 MTRFR ERVW-1 POU2AF1 UPB1 SLC19A4P PLPP2 WDR93 ADGRF1 SPINK9 GFI1B OPHN1 POTEC CCDC122 FBXW10 SULT1B1 CFAP69
ASTN2 INTU GALR1 PSMG4 DRC8 ZDHHC15 ASB3 MAB21L3 TAF8 NXNL2 RP11-809N15.3 TESPA1 SPATA6L RP11-536C10.3 BCAS3 KIAA2012 KLF8 ZNF429 BLOC1S6 LRRTM4 C12orf76 ACBD7 IARS2P1 ADH4 ACTR3B
RP11-805L22.2 SLC37A2 RP1L1 FOXL2NB MEIOC FBXO15 TEX9 SH2D3A RP11-124L9.2 TMC2 STK3 RP5-1000K24.2 PDZD9 PCDHA4 HELB FRRS1L CASP10 CCDC169 ATXN3 TPK1 TCAF2 IGFL4 PATE4 FAM227A NEDD4
PON3 ANXA13 COL28A1 ZNF546 LCLAT1 CFAP54 DNAAF1 REDIC1 TBC1D8B SIGLEC8 ZKSCAN3 FCRL5 OPA3 IDO2 RILPL2 YWHAQP5 CYSLTR1 ZNF562 MYT1L POU5F2 GOLGA6L22 FTO SPEF2 CLN3 RP11-203I2.2
UGT1A1 NOS2P3 TRAPPC3L TMEM45A GNRHR2 ZIK1P1 MARVELD3 SAG DELEC1 MTCO1P25 KCTD19 ITK SACK1F PGBD2 HTRA4 GLIPR1L2 HTN1 AP4S1 MORC4 WNT9B MYO15A CYP27C1 ZNF347 ABHD12B APOL4
ACSL6 CEP43 DHODH ACSM2A CLN5 ZBTB25 ADAM32 SFT2D2 FAM227B ZC3H11D HHLA1 SFXN5 PPIAL4G ODF2L ANKRD36BP2 SFXN2 EPPIN DCDC1 CYP4F8 PCDHB1 LINC02898 TAT CSMD3 SULT1C5P XRCC2
METTL2B CCL22 IQCF3 AL354828.1 B4GALNT2 RNFT2 CDKL5 ZNF891 ALG11 SLC9A4 SLC5A5 ZNF774 HERC2P8 LRRK1 CRYBB2P1 FFAR4 RP11-266L9.1 CALB1 EYS TCEANC NR1I3 RP11-58E21.1 WDR31 RP11-646I6.3 CD226
